microRNA set: DLEU1
Species: Homo sapiens
Database: miEAA, NPInter mature

microRNAs (15):
hsa-miR-1271-3p hsa-miR-1271-5p hsa-miR-182-3p hsa-miR-200b-5p hsa-miR-200c-3p hsa-miR-217-5p hsa-miR-31-5p hsa-miR-340-5p hsa-miR-372-3p hsa-miR-410-3p hsa-miR-429 hsa-miR-490-3p hsa-miR-493-5p hsa-miR-96-3p hsa-miR-96-5p
